# ALS

Organism: Homo sapiens
Source: Harmonizome dataset PhosphoSitePlus Phosphosite-Disease Associations
Set type: disease
Association: protein-disease associations where mutation of phosphosite on protein is implicated in disease
Measurement: association by literature curation

A degenerative disorder affecting upper MOTOR NEURONS in the brain and lower motor neurons in the brain stem and SPINAL CORD. Disease onset is usually after the age of 50 and the process is usually fatal within 3 to 6 years. Clinical manifestations include progressive weakness, atrophy, FASCICULATION, hyperreflexia, DYSARTHRIA, dysphagia, and eventual paralysis of respiratory function. Pathologic features include the replacement of motor neurons with fibrous ASTROCYTES and atrophy of anterior SPINAL NERVE ROOTS and corticospinal tracts (MeSH).. An autosomal dominant inherited form of amyloidosis.|A degenerative disorder affecting upper MOTOR NEURONS in the brain and lower motor neurons in the brain stem and SPINAL CORD. Disease onset is usually after the age of 50 and the process is usually fatal within 3 to 6 years. Clinical manifestations include progressive weakness, atrophy, FASCICULATION, hyperreflexia, DYSARTHRIA, dysphagia, and eventual paralysis of respiratory function. Pathologic features include the replacement of motor neurons with fibrous ASTROCYTES and atrophy of anterior SPINAL NERVE ROOTS and corticospinal tracts. (From Adams et al., Principles of Neurology, 6th ed, pp1089-94) (Experimental Factor Ontology, EFO_0000253)

Genes (1):
GFAP
